Organism: Homo sapiens
Source: ChEA3 tissue library, breast
Content: genes co-expressed with the factor in samples of this tissue

Co-expressed genes (300):
RP11-810H18.1, GRAMD4P6, SSTR4, KRT74, OR8G1, ZMYND15, AC104131.1, CTC-295J13.3, OR7A18P, CTD-2555K7.3, IMP3P1, FGFR3P1, POM121L10P, AC068831.12, AC114814.2, IZUMO1R, RP11-345P4.11, DUSP8P2, C10orf62, RPSAP34, RP5-998G20.1, CICP7, U51561.1, IGKV2D-18, AC093166.2,
DMRTB1, RP11-20P5.2, ACNATP, SHC1P1, KRT8P19, DPEP3, OR2P1P, MTND2P17, ACTL7B, NPAP1P6, TMEM17, GAPDHP45, MRPS21P2, RPSAP66, PEAK3, RP4-562J12.1, R3HDM4, OR51S1, NYX, SPMAP1, AC138035.3, RP1-159M24.1, GYG1P1, CLRN2, ZNF555,
AC002523.1, OR10H1, GNAT1, PURA, LY6L, ECM1P2, MARK2P17, RP11-548K12.7, ADAMTSL1, UGT2A2, IL17B, OR4A4P, FGF6, AC097523.1, SLC4A9, RP1-169K13.3, DMC1, NUS1P3, OR2L1P, OR4B1, BMS1P8, CAPZA3, PHOX2B, DRD3, CH507-236L23.5,
UBBP3, GLUD1P3, RP11-963H1.1, SLC25A36P1, AC062016.2, TAAR2, RPL34P29, DAGLB, RP11-570J4.2, RP11-351O2.2, IFNA10, TNRC18P2, RP11-420L9.2, LA16C-60H5.7, BCAR1P2, SERPINA2, POU5F1P6, GGTA2P, GLTPD2, RP11-548K12.6, AC006130.4, FATE1, OR4G4P, IFNLR1, TAS1R2,
AC111200.7, LHFPL1, KRTAP4-5, VN1R17P, RP11-344N17.6, LGI3, RP11-959I15.1, OR6J1, GAPDHP23, SPATA31F2P, PLPP4, TMEM229A, KRT27, AC006022.4, RP11-6B19.3, NTSR2, RP11-29B11.5, RP13-672B3.5, KRTAP5-5, OR1A1, AF238378.7, RP11-395C3.1, POM121L4P, RP11-417B4.3, RP11-424C20.2,
RUFY3, KRTAP10-3, HMGB3P7, CICP19, IGHVII-78-1, MAGEA10, AC013399.3, ASIC2, ALG1L15P, SLAMF1, TMEM235, MPC1L, CST13P, GPR83, HIGD1AP14, CDNF, RRP7A, REG1B, CBFA2T2, ZAN, LCN9, KIR2DL2, RP11-116B19.2, CTDP1, RP11-492D6.3,
AC104308.2, OR2T27, AQP2, SERPINH1P1, MAG, RBM8B, SALL4P6, RP11-457I16.4, MTCO1P52, DNAJB1P1, OR4A42P, RPL18AP16, TMEM97P1, RPSAP15, KRTAP4-1, AC005722.4, RP11-644F5.12, MRGPRX3, NR1H3, IL3, ADAD1, SFPQP1, GAPDHP21, RP11-1360M22.2, TEX55,
DENND1C, PRAMEF15, RIBC1, BPIFB4, GLT6D1, AC010240.3, DUSP8P1, CCN6, MUC17, RPP25L, ATP4A, GLUD1P2, PRSS36, RFKP2, RP11-368P15.1, R3HDML, PDE4C, DFFB, CRLF2, GOLGA2P4, TRIM24, FKBP11, PGA5, RP11-356C4.6, GAPDHP48,
HMGN1P2, OR2L2, NKX2-3, CD2, HNRNPA1P39, OR7A1P, CAPN14, SIGLEC12, PTP4A1P3, LIPM, AL022345.10, CACTIN, RP11-24M17.5, RP11-404G16.2, TTBK1, OR2A7, AF196972.4, TOMM40L, ULBP2, RP11-335G20.7, RP11-439M15.1, DMRTA2, NF1P12, POU2F3, RP11-267M23.6,
ZSCAN20, SSX6P, LSM3P3, AC005336.5, ZNF274, HLA-J, CCDC12, LL22NC03-80A10.6, RP13-93L13.2, KCNT2, SNX18P9, VRTN, SF3B5, SPATA19, AC009518.2, CTD-2200P10.1, CLUHP3, OPN4, IGLC6, RP11-146E13.5, FOXL2, SMAD4, CCDC27, DEFA5, ZNF415,
GOLGA8EP, RP11-791G16.4, NKX2-6, RP11-305B6.1, RP13-444K19.1, PRR13P3, SSTR5, RP11-409K20.7, RASGRP3, CTD-2160D9.1, MROH7-TTC4, RP11-1109M24.13, OR2A5, MYLKP1, MTCO2P9, OR51H2P, ZFYVE21, OR7E158P, SLC36A3, IMP3, OR51B2, POU5F1, CTNNA1P1, OR52B6, TRIM49D2,
OR6C2, ZSCAN5B, PES1P2, KLF2P1, FOXP3, RPL29P25, DXO, MUC22, HSD3BP1, KIR2DP1, RPSAP40, ERICH4, MEP1AP4, OR10H2, MNX1, KRT42P, SLC25A6P1, SETP4, ZNF689, RP3-341D10.1, CSF2RB, KIF4CP, KRTAP4-9, BARHL1, DPEP2

Transcription factor: ATOH7 (atonal bHLH transcription factor 7)
